spectrosome
Drosophila melanogaster, Gene Ontology annotations

A germline specific spherical organelle, rich in membrane skeletal proteins. Precursor to the fusome.

Identifier: GO:0045170
Parent terms: is a intracellular membraneless organelle; part of cytoplasm
Aspect: cellular component
Evidence codes: IDA direct assay; IEA electronic annotation

Genes annotated directly (8):
- vas (vasa): located in, IDA PMID:22024320
- bam (bag of marbles): located in, IDA PMID:7555720
- CycA (Cyclin A): located in, IDA PMID:22024320
- beta-Spec (beta Spectrin): located in, IDA PMID:9012516; IEA
- hts (hu li tai shao): located in, IDA PMID:7555720
- chb (chromosome bows): located in, IDA PMID:23520495
- Ank (Ankyrin): located in, IDA PMID:9012516
- alpha-Spec (alpha Spectrin): located in, IDA PMID:9012516; IEA
